# recycling endosome membrane (GO:0055038)

Organism: Mus musculus
Source: miEAA, GO Annotations indirect mature

microRNAs (145):
mmu-let-7b-5p mmu-miR-10a-5p mmu-miR-10b-5p mmu-miR-1188-5p mmu-miR-1192 mmu-miR-1194 mmu-miR-1195 mmu-miR-1198-5p mmu-miR-1199-5p mmu-miR-122-5p mmu-miR-124-3p mmu-miR-126a-3p mmu-miR-129-1-3p mmu-miR-129-2-3p mmu-miR-129-5p mmu-miR-136-5p mmu-miR-139-5p mmu-miR-149-5p mmu-miR-150-5p mmu-miR-15a-5p mmu-miR-15b-5p mmu-miR-16-5p mmu-miR-17-5p mmu-miR-181a-5p mmu-miR-181b-5p
mmu-miR-185-5p mmu-miR-1896 mmu-miR-1903 mmu-miR-1905 mmu-miR-1906 mmu-miR-1907 mmu-miR-190a-5p mmu-miR-1928 mmu-miR-1941-5p mmu-miR-1943-5p mmu-miR-1946a mmu-miR-1946b mmu-miR-1953 mmu-miR-1958 mmu-miR-195a-5p mmu-miR-199a-3p mmu-miR-199b-3p mmu-miR-19b-3p mmu-miR-1a-3p mmu-miR-206-3p mmu-miR-207 mmu-miR-210-3p mmu-miR-216b-5p mmu-miR-22-3p mmu-miR-221-3p
mmu-miR-222-3p mmu-miR-223-3p mmu-miR-24-3p mmu-miR-26a-5p mmu-miR-297a-5p mmu-miR-298-5p mmu-miR-301b-3p mmu-miR-3064-5p mmu-miR-3069-5p mmu-miR-3074-5p mmu-miR-3082-3p mmu-miR-3082-5p mmu-miR-3085-3p mmu-miR-3087-3p mmu-miR-3089-5p mmu-miR-3090-3p mmu-miR-3095-5p mmu-miR-30e-5p mmu-miR-3102-3p mmu-miR-3102-5p mmu-miR-3106-5p mmu-miR-3108-5p mmu-miR-3110-5p mmu-miR-3113-5p mmu-miR-322-5p
mmu-miR-323-5p mmu-miR-324-3p mmu-miR-329-3p mmu-miR-331-3p mmu-miR-335-3p mmu-miR-339-5p mmu-miR-340-5p mmu-miR-342-3p mmu-miR-345-3p mmu-miR-3470a mmu-miR-3471 mmu-miR-3473a mmu-miR-3473c mmu-miR-3474 mmu-miR-34a-5p mmu-miR-34b-5p mmu-miR-34c-5p mmu-miR-362-3p mmu-miR-362-5p mmu-miR-363-5p mmu-miR-377-3p mmu-miR-380-5p mmu-miR-3966 mmu-miR-425-5p mmu-miR-449a-5p
mmu-miR-449b mmu-miR-449c-5p mmu-miR-451a mmu-miR-466d-5p mmu-miR-466f-3p mmu-miR-466h-3p mmu-miR-466i-3p mmu-miR-466i-5p mmu-miR-466k mmu-miR-466l-3p mmu-miR-466l-5p mmu-miR-466n-5p mmu-miR-466q mmu-miR-471-3p mmu-miR-488-3p mmu-miR-493-3p mmu-miR-495-3p mmu-miR-497a-5p mmu-miR-5114 mmu-miR-5125 mmu-miR-5127 mmu-miR-5135 mmu-miR-539-5p mmu-miR-541-5p mmu-miR-542-3p
mmu-miR-546 mmu-miR-654-3p mmu-miR-666-3p mmu-miR-669d-5p mmu-miR-691 mmu-miR-692 mmu-miR-693-3p mmu-miR-706 mmu-miR-709 mmu-miR-712-5p mmu-miR-713 mmu-miR-742-3p mmu-miR-758-3p mmu-miR-7b-5p mmu-miR-804 mmu-miR-875-3p mmu-miR-876-5p mmu-miR-877-5p mmu-miR-882 mmu-miR-9-5p
